Organism: Homo sapiens
Source: miEAA, miRTarBase mature

microRNAs (7):
- hsa-miR-15b-3p
- hsa-miR-16-5p
- hsa-miR-29a-5p
- hsa-miR-3120-5p
- hsa-miR-34b-3p
- hsa-miR-4289
- hsa-miR-6888-3p

microRNA set: TOR1A
